# silver

Organism: Homo sapiens
Source: Harmonizome dataset GeneRIF Biological Term Annotations
Set type: biological term
Association: gene-biological term associations from literature-supported statements describing functions of genes
Measurement: association by literature curation

Genes (11):
ATL1, BSCL2, CDKN1C, CSH1, MAPK14, MET, NTS, PMEL, SLC31A1, SPAST, SPG38
